Gene set: Hyperphenylalaninemia due to dehydratase deficiency
Species: Homo sapiens
Database: Enrichr library Rare Diseases AutoRIF ARCHS4 Predictions
Set type: genes associated with a disease
Resource: https://amp.pharm.mssm.edu/geneshot/

Genes (200):
SLC7A2, C2orf72, PDZK1, SLCO1B1, MAT1A, HP, ABCG5, CHGB, ASL, CYP2C9, TMPRSS6, SERPINC1, C8A, SHMT1, BAAT, GC, AADAC, APCS, SERPINA5, SLC22A7, AGFG2, HGD, C5, SLC2A2, SLC25A47,
CPE, AGT, MTND4P20, F5, HSD17B6, RNF128, ANG, GJB1, PCK2, ANGPTL3, ACSM2A, ACOX2, SERPIND1, ALB, F2, HGFAC, AKR1C4, F9, PON1, GLTPD2, TF, MST1P2, TM4SF5, APOA2, ABCC6,
G6PC1, CYP4A11, PCSK6, TM4SF4, SLC39A14, A1CF, ABCG8, HPD, ARG1, MBL2, CFB, PLA2G12B, ADH4, CYP2E1, INHBC, UGT1A4, SARDH, CFI, SERPINF2, HPN, HYAL1, HAO1, HRG, GYS2, SERPINA1,
SLC22A1, C8B, RBP4, UGT2B15, APOC4-APOC2, MLXIPL, RP11-903H12.5, CYP2A6, ACOT12, CYB5A, CYP2C8, HPR, SSR4, TMEM141, UGT2B10, RP11-407N17.3, BHMT, CRYZ, ITIH2, C4BPA, ACY1, ABCC2, ASGR2, C4A, F7,
C6, ECHS1, PRODH2, FGL1, RAB17, NR1I2, AFM, CPB2, FGG, ADH1A, HPX, TMEM37, F12, APOC3, PCBD1, HNF4A, UGT2B7, ORM1, SLC28A1, APOA5, NR0B2, C3, UGT2B4, PLG, AMBP,
MPC2, ACSM5, SLC10A1, TST, ALDH4A1, HABP2, ASGR1, TMEM176B, PROC, NR1H4, AGXT2, FGB, OTC, DPYS, UGT1A9, SERPINA4, CFHR5, GLYCTK, F10, SERPINA7, APOC1, KNG1, ABCB4, FGA, NPC1L1,
ITIH1, MAOB, APOM, GCKR, DCXR, SDS, CYP8B1, SLC38A4, ORM2, EHHADH, APOH, SERPINA11, MST1, ITIH3, F13B, FGFR4, CYP2C18, ITIH4, ADH6, RGN, TMEM176A, GCG, F11, SEMA4G, TTR,
SAA4, SMLR1, BHMT2, CFHR2, SERPINA10, AHSG, APOC2, RP4-608O15.3, SLC38A3, SEPHS2, PIPOX, NAA20, POR, FTCD, FMO3, CYSTM1, GOLT1A, VTN, TDO2, ACSM2B, AGXT, C2, ARSL, SCG5, SEC16B
